regulation of tumor necrosis factor production
Homo sapiens, Harmonizome dataset GO Biological Process Annotations

Any process that modulates the frequency, rate, or extent of tumor necrosis factor production. (Gene Ontology, GO_0032680)

Link: http://amigo.geneontology.org/amigo/term/GO:0032680
Set type: biological process
Association: gene-biological process associations from curated gene annotations
Measurement: association by literature curation

Genes (81):
ACP5 ADIPOQ ANGPT1 ARFGEF2 ARHGEF2 ARRB2 AXL AZU1 BCL3 BPI C5AR2 CACTIN CARD9 CCL19 CCL2 CCL3 CCR2 CD14 CD2 CD34 CD36 CIDEA CLU FADD FCER1G
FOXP1 FOXP3 GAS6 GHRL GHSR GSTP1 HLA-E HSF1 HSPB1 IFNG IL10 IL12B IL23A IRAK3 ISL1 JAK2 LBP LILRB1 LTF MAPKAPK2 MAVS MC1R NFATC4 NFKBIL1 NLRC3
NOD1 NOD2 ORM1 PF4 PIK3R1 POMC PYCARD RARA RIPK1 RIPK2 SASH3 SELENOS SPON2 TBC1D23 THBS1 TICAM1 TIRAP TLR1 TLR2 TLR3 TLR4 TLR9 TNFAIP3 TNFRSF1A TNFRSF8
TRIM27 TSPO TWIST1 TWIST2 ZC3H12A ZFP36
